# PD080781

Organism: Homo sapiens
Source: Probes & Drugs

Targets (4):
- CHEK1 (checkpoint kinase 1): biochemical pActivity 7.7
- JAK2 (Janus kinase 2): biochemical pActivity 6.19
- KDR (kinase insert domain receptor): biochemical pActivity 6.5
- MAP3K7 (mitogen-activated protein kinase kinase kinase 7): biochemical pActivity 6.19
